Organism: Homo sapiens
Source: miEAA, NPInter mature

microRNAs (38):
hsa-miR-10a-3p, hsa-miR-10b-3p, hsa-miR-1306-3p, hsa-miR-130a-3p, hsa-miR-136-3p, hsa-miR-139-3p, hsa-miR-186-3p, hsa-miR-192-3p, hsa-miR-21-3p, hsa-miR-215-5p, hsa-miR-216a-3p, hsa-miR-28-3p, hsa-miR-29a-5p, hsa-miR-29b-2-5p, hsa-miR-302a-3p, hsa-miR-302b-3p, hsa-miR-302d-3p, hsa-miR-302e, hsa-miR-3139, hsa-miR-335-3p, hsa-miR-338-3p, hsa-miR-340-5p, hsa-miR-342-3p, hsa-miR-361-3p, hsa-miR-370-3p,
hsa-miR-372-3p, hsa-miR-373-3p, hsa-miR-377-3p, hsa-miR-520a-5p, hsa-miR-520b-3p, hsa-miR-520c-3p, hsa-miR-520d-5p, hsa-miR-520e-3p, hsa-miR-582-3p, hsa-miR-590-3p, hsa-miR-613, hsa-miR-6893-3p, hsa-miR-708-3p

microRNA set: NONHSAG048333
